microRNA set: BRD8
Species: Homo sapiens
Database: miEAA, NPInter mature

microRNAs (13):
hsa-miR-1299, hsa-miR-24-2-5p, hsa-miR-299-3p, hsa-miR-3182, hsa-miR-376a-5p, hsa-miR-422a, hsa-miR-4284, hsa-miR-518c-3p, hsa-miR-578, hsa-miR-583, hsa-miR-651-5p, hsa-miR-663b, hsa-miR-877-3p
